# SOX7

Organism: Homo sapiens
Source: miEAA, miRTarBase mature

microRNAs (11):
hsa-miR-1306-5p, hsa-miR-6736-3p, hsa-miR-184, hsa-miR-1304-3p, hsa-miR-6890-3p, hsa-miR-935, hsa-miR-4772-3p, hsa-miR-6787-3p, hsa-miR-9-5p, hsa-miR-664a-3p, hsa-miR-5571-3p
